# REACTOME_CELL_CELL_JUNCTION_ORGANIZATION

Organism: Mus musculus
Source: MSigDB 2026.2.Mm, Reactome pathways

Cell-cell junction organization

Members (230):
Nectin3, Ctnnd1, H2ac12, H4c12, Il6ra, H2bc18, Tle1, Cadm3, Fyn, Cadm1, H2ac15, Vav2, Rbbp7, H4c9, Eps15, Cdh11, Psmd8, H3c11, Cdh13, Adam33, Ctsl, Mtbp, Psmb2, Jak2, Psma3,
Sec11c, H2ac19, Ganab, Mdm2, H2bc21, Psma2, H4c14, H2ab2, H4c4, Actb, Nectin2, Spcs1, Ctss, Pip5k1c, Cdh2, Ezh2, Pcsk6, Ddost, H4c6, Psmd6, Ostc, H3c2, Rbbp4, Tyk2, Ctnna1,
H3c8, Psma4, H4c8, Zmym2, Ubc, Pard6a, Psmb6, Nectin4, Ilf3, Psmb5, H2ac1, H4c11, Actg1, Vcl, Suz12, Psmd13, Xiap, H2ac8, Pcsk7, Ctsb, Cdh7, H2ac20, H2ac24, Actc1, Cdc42,
Pard6b, Psmc4, Cdh12, Cdh10, Rnf19b, H2ac4, Csnk2b, Dnm2, Hace1, Nfkb1, Ctnnb1, Cdh4, Psmc1, Cdh5, Ubb, Pvr, H2ac13, H4c3, H2bc8, Pard3, Eed, Furin, Acta1, Dad1, Cdh24,
Cdh9, Psmc5, Cbll1, H2ac10, H2bc26, Zeb2, Cdh15, H2bc13, H2bc27, Cdh17, H3c15, Cdh3, Psmd14, H3f3a, H2bc11, H2ab3, Hdac1, Psmd12, H2ax, F11r, Farp2, Psmb1, Ost4, Sdk1, Canx,
Uba52, Amot, Il6st, H3c6, Ang, H3f3b, Csnk2a2, H2az2, Rack1, H2ac7, Dnttip1, Tmem258, Psmd11, Rac1, Stat3, H4c2, H2ab1, H2bc23, Stt3a, Psma5, Spcs2, Psmd3, H3c3, Birc2, H3c7,
Dock1, Psma7, Nectin1, Angptl4, H2bc1, Kdm1a, H2bc3, Arhgap32, Il6, Psmb3, Cdh6, H2ac6, H2ac11, Cdh18, H2bc12, H3c1, Traf7, H4c17, Spcs3, Cadm2, Adrm1, Psmd7, H3c4, Psmc6, Sec11a,
Psmb4, Elmo1, Psmd2, H2ac18, Psma6, Psmd1, H2bc24, Psma1, H3c14, H2ac22, Zeb1, Pard6g, Pomt2, H2bc7, Sdk2, Hoxc8, H3c13, H2bc4, Acta2, H2aj, Src, Mogs, H3c10, H4c16, H2bc15,
Adam19, H2bc6, Actg2, Jup, H2bc22, Ctbp2, H2ac23, Rpn2, Smarca4, H2bc9, Kmt5a, H4c18, Afdn, Psmc3, Rela, Uba52rt, Pomt1, Banp, Psmc2, Twist1, Ctbp1, Rpn1, Rps27a, H4c1, Csnk2a1,
Prkcsh, Cdh8, Prkci, Psmb7, Sp1

Exact source: R-MMU-421270
